Organism: Homo sapiens
Source: RegNetwork

Targets (2):
- CXCL1 (C-X-C motif chemokine ligand 1)
- CXCL8 (C-X-C motif chemokine ligand 8)

Regulator: MAPK13 (mitogen-activated protein kinase 13)
